Organism: Mus musculus
Source: Gene Ontology annotations
Aspect: biological process
Evidence codes: IEA electronic annotation; IMP mutant phenotype; ISO sequence orthology

Genes annotated directly (4):
- Kars1 (lysyl-tRNA synthetase 1): involved in, IEA; ISO
- Cd24a (CD24a antigen): acts upstream of or within, IMP PMID:10791997; IMP PMID:15314074
- Cd81 (CD81 antigen): involved in, IMP PMID:11046035
- Cd28 (CD28 antigen): acts upstream of or within, IMP PMID:10791997

Further genes annotated to more specific terms (19):
Ighg2b, Tnf, Lta, Fcgr3, Park7, Ighe, C3, Ighg3, Zp3, Ighg, Ighg2a, Ighg2c, Fcgr1, Btk, Ccr7, Fcer1a, Fcer1g, Cnr1, Ighg1

GO term: positive regulation of inflammatory response to antigenic stimulus
Any process that activates or increases the frequency, rate, or extent of an inflammatory response to an antigenic stimulus.
Identifier: GO:0002863
Synonyms: up regulation of inflammatory response to antigenic stimulus; up-regulation of inflammatory response to antigenic stimulus; upregulation of inflammatory response to antigenic stimulus
Parent terms: is a regulation of inflammatory response to antigenic stimulus; is a positive regulation of inflammatory response; is a positive regulation of immune response
Regulates: positively regulates inflammatory response to antigenic stimulus
Child terms with annotated genes: positive regulation of acute inflammatory response to antigenic stimulus (17); positive regulation of chronic inflammatory response to antigenic stimulus (2)
